Compound: LERCANIDIPINE
Species: Homo sapiens
Database: DGIdb

Targets (4):
- CACNA2D1 (calcium voltage-gated channel auxiliary subunit alpha2delta 1): TTD
- CACNG1 (calcium voltage-gated channel auxiliary subunit gamma 1): TEND, TdgClinicalTrial
- CBX1 (chromobox 1): DTC
- GMNN (geminin DNA replication inhibitor): DTC
